# PYGO1

Organism: Homo sapiens
Source: miEAA, miRTarBase mature

microRNAs (58):
- hsa-miR-6859-5p
- hsa-miR-6887-5p
- hsa-miR-3916
- hsa-miR-122-5p
- hsa-miR-1278
- hsa-miR-548k
- hsa-miR-6747-5p
- hsa-miR-6832-5p
- hsa-miR-665
- hsa-miR-6796-5p
- hsa-miR-134-3p
- hsa-miR-548t-5p
- hsa-miR-328-5p
- hsa-miR-4455
- hsa-miR-296-3p
- hsa-miR-3125
- hsa-miR-548av-5p
- hsa-miR-4733-5p
- hsa-miR-3129-3p
- hsa-miR-548n
- hsa-miR-6795-5p
- hsa-miR-8054
- hsa-miR-500b-3p
- hsa-miR-4447
- hsa-miR-4695-3p
- hsa-miR-3167
- hsa-miR-3650
- hsa-miR-4426
- hsa-miR-1246
- hsa-miR-4694-3p
- hsa-miR-5583-5p
- hsa-miR-4724-5p
- hsa-miR-6867-5p
- hsa-miR-3151-5p
- hsa-miR-6885-5p
- hsa-miR-4318
- hsa-miR-128-3p
- hsa-miR-7109-5p
- hsa-miR-548az-5p
- hsa-miR-4768-3p
- hsa-miR-6752-5p
- hsa-miR-7110-5p
- hsa-miR-6842-5p
- hsa-miR-876-5p
- hsa-miR-1290
- hsa-miR-889-3p
- hsa-miR-6742-5p
- hsa-miR-4647
- hsa-miR-4539
- hsa-miR-491-5p
- hsa-miR-4662b
- hsa-miR-371a-5p
- hsa-miR-186-3p
- hsa-miR-574-5p
- hsa-miR-6840-3p
- hsa-miR-4472
- hsa-miR-7158-3p
- hsa-miR-6124
